# Temporomandibular Joint Disorders

Organism: Homo sapiens
Source: Harmonizome dataset HuGE Navigator Gene-Phenotype Associations
Set type: phenotype
Association: gene-phenotype associations by automated GWAS curation
Measurement: genetic association by text-mining

Genes (30):
- ACE2 (angiotensin converting enzyme 2)
- ADRB2 (adrenoceptor beta 2)
- ANKH (ANKH inorganic pyrophosphate transport regulator)
- APP (amyloid beta precursor protein)
- CAMK4 (calcium/calmodulin dependent protein kinase IV)
- CCL2 (C-C motif chemokine ligand 2)
- CHRM2 (cholinergic receptor muscarinic 2)
- COMT (catechol-O-methyltransferase)
- CXCL8 (C-X-C motif chemokine ligand 8)
- DRD4 (dopamine receptor D4)
- ESR1 (estrogen receptor 1)
- GRK5 (G protein-coupled receptor kinase 5)
- GSTM1 (glutathione S-transferase mu 1)
- HLA-A (major histocompatibility complex, class I, A)
- HLA-B (major histocompatibility complex, class I, B)
- HLA-C (major histocompatibility complex, class I, C)
- HLA-DRB1 (major histocompatibility complex, class II, DR beta 1)
- HTR2A (5-hydroxytryptamine receptor 2A)
- IFRD1 (interferon related developmental regulator 1)
- IL1RN (interleukin 1 receptor antagonist)
- MMP1 (matrix metallopeptidase 1)
- MMP3 (matrix metallopeptidase 3)
- MMP9 (matrix metallopeptidase 9)
- MPDZ (multiple PDZ domain crumbs cell polarity complex component)
- NR3C1 (nuclear receptor subfamily 3 group C member 1)
- PTGS1 (prostaglandin-endoperoxide synthase 1)
- SCN1A (sodium voltage-gated channel alpha subunit 1)
- TGFB1 (transforming growth factor beta 1)
- TPH1 (tryptophan hydroxylase 1)
- TXNRD2 (thioredoxin reductase 2)
